Phenotype: Cerebral hypomyelination
Species: Homo sapiens
Database: Human Phenotype Ontology gene annotations
Description: Reduced amount of myelin in the nervous system resulting from defective myelinogenesis in the white matter of the central nervous system.
Identifier: HP:0006808
Synonyms: Hypomyelination of the brain
Parent terms: is a CNS hypomyelination

Genes with this phenotype in their diseases (32):
- ADSL (adenylosuccinate lyase): adenylosuccinate lyase deficiency (OMIM:103050)
- AFG2A (AAA ATPase AFG2A): Microcephaly-intellectual disability-sensorineural hearing loss-epilepsy-abnormal muscle tone syndrome (ORPHA:457351, frequent)
- AHDC1 (AT-hook DNA binding motif containing 1): AHDC1-related intellectual disability - obstructive sleep apnea - mild dysmorphism syndrome (OMIM:615829, 1/7)
- ALG2 (ALG2 alpha-1,3/1,6-mannosyltransferase): ALG2-CDG (ORPHA:79326, occasional)
- BCAP31 (B cell receptor associated protein 31): severe motor and intellectual disabilities-sensorineural deafness-dystonia syndrome (OMIM:300475, 3/3); Severe motor and intellectual disabilities-sensorineural deafness-dystonia syndrome (ORPHA:369939, frequent)
- CYB5A (cytochrome b5 type A): Autosomal recessive methemoglobinemia (ORPHA:621, occasional)
- CYB5R3 (cytochrome b5 reductase 3): Autosomal recessive methemoglobinemia (ORPHA:621, occasional)
- EIF2B1 (eukaryotic translation initiation factor 2B subunit alpha): leukoencephalopathy with vanishing white matter 1 (OMIM:603896)
- FH (fumarate hydratase): Fumaric aciduria (ORPHA:24, occasional)
- GJC2 (gap junction protein gamma 2): leukodystrophy, hypomyelinating, 2 (OMIM:608804)
- HYCC1 (hyccin PI4KA lipid kinase complex subunit 1): Hypomyelination-congenital cataract syndrome (ORPHA:85163, very frequent)
- MTHFS (methenyltetrahydrofolate synthetase): neurodevelopmental disorder with microcephaly, epilepsy, and hypomyelination (OMIM:618367, 2/2)
- PGAP2 (post-GPI attachment to proteins 2): Hyperphosphatasia-intellectual disability syndrome (ORPHA:247262, occasional)
- PGAP3 (post-GPI attachment to proteins phospholipase 3): Hyperphosphatasia-intellectual disability syndrome (ORPHA:247262, occasional)
- PHGDH (phosphoglycerate dehydrogenase): 3-phosphoglycerate dehydrogenase deficiency, infantile/juvenile form (ORPHA:79351, frequent)
- PIGL (phosphatidylinositol glycan anchor biosynthesis class L): Hyperphosphatasia-intellectual disability syndrome (ORPHA:247262, occasional)
- PIGO (phosphatidylinositol glycan anchor biosynthesis class O): Hyperphosphatasia-intellectual disability syndrome (ORPHA:247262, occasional)
- PIGV (phosphatidylinositol glycan anchor biosynthesis class V): Hyperphosphatasia-intellectual disability syndrome (ORPHA:247262, occasional)
- PIGW (phosphatidylinositol glycan anchor biosynthesis class W): Hyperphosphatasia-intellectual disability syndrome (ORPHA:247262, occasional)
- PIGY (phosphatidylinositol glycan anchor biosynthesis class Y): Hyperphosphatasia-intellectual disability syndrome (ORPHA:247262, occasional)
- PLP1 (proteolipid protein 1): Pelizaeus-Merzbacher disease, classic form (ORPHA:280219, very frequent); Pelizaeus-Merzbacher disease, connatal form (ORPHA:280210, very frequent)
- POLR3B (RNA polymerase III subunit B): leukodystrophy, hypomyelinating, 8, with or without oligodontia and/or hypogonadotropic hypogonadism (OMIM:614381)
- RARS1 (arginyl-tRNA synthetase 1): RARS-related autosomal recessive hypomyelinating leukodystrophy (ORPHA:438114, frequent)
- SLC1A4 (solute carrier family 1 member 4): Spastic tetraplegia-thin corpus callosum-progressive postnatal microcephaly syndrome (ORPHA:447997, occasional)
- SLC25A12 (solute carrier family 25 member 12): developmental and epileptic encephalopathy, 39 (OMIM:612949, 1/1)
- SOX10 (SRY-box transcription factor 10): Waardenburg syndrome type 2E (OMIM:611584)
- STXBP1 (syntaxin binding protein 1): developmental and epileptic encephalopathy, 4 (OMIM:612164)
- TBCD (tubulin folding cofactor D): Early-onset progressive diffuse brain atrophy-microcephaly-muscle weakness-optic atrophy syndrome (ORPHA:496641, frequent)
- TMTC3 (transmembrane O-mannosyltransferase targeting cadherins 3): lissencephaly 8 (OMIM:617255, 1/9)
- TUBB4A (tubulin beta 4A class IVa): leukodystrophy, hypomyelinating, 6 (OMIM:612438)
- VPS11 (VPS11 core subunit of CORVET and HOPS complexes): leukodystrophy, hypomyelinating, 12 (OMIM:616683)
- WDR26 (WD repeat domain 26): Intellectual disability-seizures-abnormal gait-facial dysmorphism syndrome (ORPHA:513456, occasional)
